Transcription factor: PCGF6 (polycomb group ring finger 6)
Species: Homo sapiens
Database: ChEA3, Enrichr query co-occurrence library
Content: the 300 genes that most often appear with the factor in gene lists submitted for enrichment analysis

Co-occurring genes (298):
POLR1B, NCOA3, HOOK2, AURKB, FANCA, BHLHE40, PDPK1, PRNP, CDC7, LRIG1, EGR1, POLR1G, TRAF3, UHRF1, HOOK1, RRM2, CDCA7, PXDN, PITRM1, GTPBP4, CELSR1, MCM3, CHEK2, KIF11, TOP2A,
LMNB1, MCM7, MCM6, MAD2L1, KPNA2, AURKA, PSAT1, EZH2, MCM4, SKP2, TMPO, MSH6, CDC25A, PBK, CTPS1, HELLS, CCNA2, BLM, MTHFD2, PRIM1, CCNB1, NASP, EPRS1, MCM10, DDIT4,
NOP58, TXNIP, HSPH1, DNMT1, POPDC1, HMGB2, UNG, MYC, POLR2D, CISD2, SRMS, TFRC, PIGU, SMC4, BIRC5, CTDSP2, INSL6, CDK1, MRPS7, CDKN1A, BRCA1, HHAT, CDC20, RAD51AP1, MSH2,
TIPIN, FADS1, PKN1, SAP30, NPM1, TRIP13, RAD51, ECT2, POLE2, MTHFD1, GINS1, SRSF7, FEN1, PCNA, SMC2, UTP18, CHD6, CCNE2, DDX21, RFC4, COLEC11, VIM, NUF2, TPX2, HIRIP3,
EXO1, SPC25, RCC1, NOLC1, DTL, NCAPG, VRK1, PRC1, KIF23, CKS1B, KIF20B, LBR, PARP1, NOP56, STMN1, PUS7, VSIG2, RFC3, PGF, GNL3, PHGDH, JUN, ID3, FBXO5, DDR2,
HNRNPU, CENPE, PCDHB16, FKBP5, TTK, PPRC1, HSPD1, CENPK, SINHCAF, MCM5, ATAD2, RRP1B, CHEK1, SOCS2, CDC6, DEK, UBE2T, WDHD1, CHAF1B, SMIM29, CEP55, CSE1L, USP1, GMNN, CDCA8,
PFAS, MELK, ABCE1, DNA2, PNPT1, DUSP12, MYBL2, CCND2, PRMT3, SLC25A21, UBE2C, MARCKSL1, ANLN, NOL6, LYAR, SRSF1, POLR3G, FEM1C, NAP1L1, PLK1, HSPA9, MRTFA, PSIP1, DSCC1, BRIX1,
FLNB, ID1, DPYSL2, WSB1, ESPL1, ETV5, HAT1, PLK4, GART, CDCA5, BCAT1, TFDP1, MTHFD1L, SRSF3, COASY, IARS1, TYMS, RRM1, SYNCRIP, SET, ORC6, CKS2, SGO1, CDT1, GADD45B,
FIGNL1, RBL1, MTF2, SHMT2, RACGAP1, NOC3L, IVNS1ABP, ASNS, CDC45, NUCLEOLIN, SRSF10, DUSP6, CENPF, FOS, MRPS12, TUBB2A, IPO5, SERPINB8, EXOSC8, CENPA, FZD9, NOP2, HMMR, UMPS, NDC80,
FOXM1, CCNF, CCND1, EEF1E1, CENPH, VEGFA, UCK2, CACYBP, NDUFAF4, HSP90AA1, TAF5, SLC7A1, CCNE1, MKI67, KIF15, XPOT, CBX5, PSMG1, GINS2, SLC38A1, HJURP, DBF4, FANCD2, ZWILCH, NCAPG2,
CHAF1A, BUB1B, DCTPP1, TSR1, ASPM, WEE1, H2AX, PTGES3, SMC3, AK4, WDR75, ITGA6, KIF22, AKAP12, SIRT1, ATAD5, HMGA1, WDR43, PA2G4, MND1, ANP32E, SASS6, NDC1, E2F8, RRP12,
UCHL5, AHCTF1, GADD45A, CENPN, GDF15, WDR76, CTNNAL1, PHLDA1, SRCAP, NCAPH, NETO2, SLC2A1, CHD7, E2F3, SHCBP1, SLC29A1, TUBB6, PAICS, DHFR, RRP15, UTP4, SHMT1, TMEM97
